RBM25 (RNA binding motif protein 25) (part 6 of 6)
Homo sapiens, GTRD 20.06

Method: at least one ChIP-seq meta-cluster of the factor in the promoter, -1000 to +100 bp from the transcription start site

Bound genes, continued:
SLC13A4, SLC14A2, SLC15A1, SLC15A3, SLC15A4, SLC16A1, SLC16A10, SLC16A13, SLC16A2, SLC16A3, SLC16A5, SLC17A5, SLC17A7, SLC17A8, SLC17A9, SLC18B1, SLC19A1, SLC19A2, SLC1A3-AS1, SLC1A4, SLC1A5, SLC1A6, SLC1A7, SLC20A1, SLC20A2,
SLC22A11, SLC22A12, SLC22A15, SLC22A17, SLC22A23, SLC22A3, SLC22A31, SLC22A4, SLC22A5, SLC22A8, SLC23A1, SLC23A2, SLC24A1, SLC24A2, SLC25A1, SLC25A10, SLC25A11, SLC25A12, SLC25A13, SLC25A14, SLC25A15, SLC25A16, SLC25A17, SLC25A18, SLC25A19,
SLC25A20, SLC25A22, SLC25A23, SLC25A24, SLC25A25, SLC25A26, SLC25A27, SLC25A28, SLC25A29, SLC25A3, SLC25A30, SLC25A32, SLC25A33, SLC25A34, SLC25A35, SLC25A36, SLC25A37, SLC25A39, SLC25A4, SLC25A40, SLC25A42, SLC25A43, SLC25A44, SLC25A45, SLC25A47,
SLC25A48, SLC25A5, SLC25A5-AS1, SLC25A51, SLC25A52, SLC25A53, SLC25A6, SLC26A1, SLC26A11, SLC26A2, SLC26A6, SLC26A9, SLC27A1, SLC27A4, SLC27A5, SLC28A2-AS1, SLC29A1, SLC29A2, SLC29A3, SLC29A4, SLC2A1, SLC2A1-DT, SLC2A10, SLC2A11, SLC2A12,
SLC2A13, SLC2A14, SLC2A2, SLC2A4, SLC2A4RG, SLC2A6, SLC2A8, SLC2A9, SLC2A9-AS1, SLC2AXP1, SLC30A1, SLC30A2, SLC30A3, SLC30A5, SLC30A6, SLC30A6-DT, SLC30A6P1, SLC30A8, SLC31A1, SLC31A2, SLC33A1, SLC33A2, SLC34A1, SLC35A1, SLC35A2,
SLC35A3, SLC35A4, SLC35A5, SLC35B1, SLC35B2, SLC35B3, SLC35B4, SLC35C1, SLC35D2, SLC35D4, SLC35E1, SLC35E2B, SLC35E3, SLC35E4, SLC35F1, SLC35F2, SLC35F6, SLC35G1, SLC35H1, SLC36A1, SLC36A4, SLC37A3, SLC37A4, SLC38A1, SLC38A10,
SLC38A11, SLC38A12, SLC38A2, SLC38A2-AS1, SLC38A3, SLC38A4, SLC38A4-AS1, SLC38A5, SLC38A6, SLC38A9, SLC39A1, SLC39A11, SLC39A13, SLC39A14, SLC39A3, SLC39A5, SLC39A6, SLC39A7, SLC39A8, SLC39A9, SLC3A2, SLC40A1, SLC41A1, SLC41A2, SLC41A3,
SLC41A3-AS1, SLC43A1, SLC43A2, SLC44A1, SLC44A2, SLC44A3, SLC44A3-AS1, SLC44A4, SLC45A4, SLC45A4-AS1, SLC46A1, SLC46A3, SLC47A1P1, SLC48A1, SLC49A3, SLC49A4, SLC4A1, SLC4A11, SLC4A1AP, SLC4A2, SLC4A3, SLC4A5, SLC4A7, SLC4A8, SLC4A8-AS1,
SLC50A1, SLC51A, SLC51B, SLC52A2, SLC52A3, SLC5A10, SLC5A11, SLC5A3, SLC5A5, SLC5A6, SLC60A1, SLC60A2, SLC60A2-DT, SLC61A1, SLC66A1, SLC66A1LP, SLC66A2, SLC66A3, SLC67A1, SLC67A2, SLC68A1, SLC6A1-AS1, SLC6A11, SLC6A12, SLC6A12-AS1,
SLC6A14, SLC6A20, SLC6A4, SLC6A6, SLC6A7, SLC6A8, SLC6A9, SLC71A1, SLC71A2, SLC71A3P, SLC75A1, SLC7A1, SLC7A11, SLC7A2, SLC7A3, SLC7A5, SLC7A5P1, SLC7A6, SLC7A7, SLC7A8, SLC7A9, SLC8A2, SLC8A3, SLC8B1, SLC9A1,
SLC9A3-OT1, SLC9A5, SLC9A6, SLC9A7, SLC9A8, SLC9B1, SLC9B2, SLC9C2, SLC9D1, SLCO2B1, SLCO3A1, SLCO4A1, SLCO4C1, SLCO5A1, SLF1, SLF2, SLFN12, SLFN5, SLIRP, SLIT1, SLK, SLMAP, SLTM, SLU7, SLURP1,
SLX4, SLX4IP, SLX9, SMAD2, SMAD3, SMAD4, SMAD5, SMAD6, SMAD7, SMAGP, SMAP1, SMAP2, SMARCA1, SMARCA2, SMARCA4, SMARCA5, SMARCAD1, SMARCAD1-DT, SMARCAL1, SMARCC1, SMARCC2, SMARCD1, SMARCD2, SMARCD3, SMARCE1P5,
SMASR, SMC1A, SMC1B, SMC3, SMC4, SMC5, SMC6, SMCHD1, SMCO4, SMCR2, SMCR8, SMDT1, SMG1, SMG1P1, SMG1P3, SMG1P5, SMG1P7, SMG5, SMG6, SMG7, SMG7-AS1, SMG8, SMG9, SMIM10L2A, SMIM10L2B,
SMIM12, SMIM13, SMIM14, SMIM14-DT, SMIM15P2, SMIM19, SMIM2-AS1, SMIM26, SMIM29, SMIM30, SMIM35, SMIM5, SMIM7, SMKR1, SMLR1, SMN2, SMNDC1, SMO, SMOC1, SMOX, SMPD1, SMPD2, SMPD3, SMPD4, SMPD4BP,
SMPD4P1, SMPDL3B, SMS, SMTN, SMU1, SMUG1, SMUG1-AS1, SMURF1, SMURF2, SMYD2, SMYD3, SMYD4, SMYD5, SNAI1, SNAI2, SNAI3, SNAI3-AS1, SNAP23, SNAP23P1, SNAP25-AS1, SNAP29, SNAP47, SNAP91, SNAPC1, SNAPC2,
SNAPC3, SNAPC4, SNAPC5, SNCA, SNCB, SND1, SNF8, SNHG10, SNHG11, SNHG12, SNHG16, SNHG19, SNHG20, SNHG25, SNHG29, SNHG3, SNHG31, SNHG32, SNHG33, SNHG5, SNHG7, SNHG8, SNIP1, SNN, SNORA16A,
SNORA17A, SNORA17B, SNORA21, SNORA21B, SNORA24, SNORA26, SNORA50C, SNORA57, SNORA63, SNORA70G, SNORA71D, SNORA71E, SNORA73A, SNORA73B, SNORA74C-1, SNORA74D, SNORA75, SNORA78, SNORA7B, SNORC, SNORD104, SNORD105, SNORD118, SNORD12B, SNORD12C,
SNORD13, SNORD17, SNORD2, SNORD32A, SNORD33, SNORD34, SNORD38A, SNORD3J, SNORD3P1, SNORD42B, SNORD45C, SNORD48, SNORD51, SNORD58B, SNORD59A, SNORD60, SNORD73B, snoZ196, SNPH, SNRK, SNRNP25, SNRNP27, SNRNP35, SNRNP40, SNRNP48,
SNRNP70, SNRPA, SNRPA1, SNRPA1-DT, SNRPC, SNRPCP11, SNRPCP14, SNRPCP8, SNRPD1, SNRPD2, SNRPD3, SNRPE, SNRPF, SNRPF-DT, SNRPG, SNRPN, SNTA1, SNTG1, SNU13, SNUPN, SNURF, SNW1, SNX1, SNX10, SNX11,
SNX12, SNX13, SNX14, SNX15, SNX17, SNX18, SNX19, SNX2, SNX20, SNX21, SNX25, SNX27, SNX29, SNX29P2, SNX3, SNX30, SNX30-DT, SNX32, SNX33, SNX4, SNX5, SNX6, SNX7, SNX8, SNX9,
SOAT1, SOBP, SOCS2, SOCS2-AS1, SOCS3, SOCS3-DT, SOCS4, SOCS5, SOCS6, SOCS7, SOD1, SOD2, SON, SORBS1, SORBS2, SORCS2, SORD, SORL1, SORT1, SOS1, SOS2, SOWAHA, SOWAHC, SOWAHCP5, SOX1-OT,
SOX12, SOX14, SOX18, SOX2, SOX2-OT, SOX4, SOX5, SOX6, SOX9, SOX9-AS1, SP1, SP100, SP110, SP2, SP3, SP4, SP5, SP6, SP7, SP8, SP9, SPA17, SPACA3, SPACA4, SPACA5,
SPACA6, SPACA9, SPAG1, SPAG16, SPAG17, SPAG4, SPAG5, SPAG7, SPAG8, SPAG9, SPART, SPAST, SPATA1, SPATA12, SPATA13, SPATA17, SPATA2, SPATA20, SPATA24, SPATA2L, SPATA3-AS1, SPATA33, SPATA4, SPATA41, SPATA6,
SPATA6L, SPATA9, SPATC1L, SPATS2, SPATS2L, SPC24, SPC25, SPCS1, SPCS2, SPCS3, SPCS3-AS1, SPDEF, SPDL1, SPDYC, SPECC1, SPECC1-DT, SPEF2, SPEG, SPEN, SPEN-AS1, SPG11, SPG21, SPHK1, SPHK2, SPICE1,
SPICP5, SPIDR, SPIN1, SPIN2B, SPIN3, SPINDOC, SPINK1, SPINT2, SPIRE1, SPIRE2, SPMAP2, SPMIP10, SPMIP4, SPMIP6, SPMIP8, SPNS1, SPNS2, SPO11, SPOCD1, SPOCK1, SPOCK2, SPON2, SPOP, SPOPL, SPOUT1,
SPP1, SPPL2A, SPPL2B, SPPL2C, SPPL3, SPRED1, SPRED2, SPRED3, SPRING1, SPRTN, SPRY1, SPRY2, SPRY4, SPRYD3, SPRYD4, SPRYD7, SPSB1, SPSB3, SPSB4, SPTAN1, SPTB, SPTBN1, SPTBN2, SPTBN4, SPTBN5,
SPTLC1P1, SPTLC2, SPTSSA, SPTY2D1, SPX, SQLE, SQLE-DT, SQSTM1, SRARP, SRBD1, SRC, SRCAP, SRCIN1, SRD5A1, SRD5A3, SRD5A3-AS1, SREBF1, SREBF2, SREK1, SREK1IP1, SRF, SRFBP1, SRGAP1, SRGAP2, SRGAP2C,
SRGAP3, SRI, SRL, SRM, SRP14, SRP14-DT, SRP19, SRP54, SRP9, SRPK1, SRPK2, SRPRA, SRPRB, SRR, SRRD, SRRM1, SRRM2, SRRM2-AS1, SRRM3, SRRM4, SRRM5, SRRT, SRSF1, SRSF10, SRSF11,
SRSF12, SRSF2, SRSF3, SRSF4, SRSF5, SRSF6, SRSF9, SRXN1, SS18, SS18L1, SS18L2, SSB, SSBP1, SSBP2, SSBP3, SSBP4, SSC4D, SSC5D, SSH1, SSH2, SSNA1, SSPN-AS1, SSPOP, SSR1, SSR3,
SSR4, SSR4P1, SSTR1, SSTR3, SSTR5, SSTR5-AS1, SSU72, SSU72-AS1, SSUH2, SSX1, SSX2IP, SSX3, SSX5, SSX9P, ST13, ST20, ST20-MTHFS, ST3GAL1, ST3GAL3, ST3GAL5, ST6GAL1, ST6GALNAC2, ST6GALNAC3, ST6GALNAC4, ST6GALNAC6,
ST6GALNAC6-1, ST7-AS2, ST7-OT4, ST7L, ST8SIA1, ST8SIA6, STAB1, STAB2, STAC, STAC2, STAG1, STAG1-DT, STAG2, STAG3, STAG3L1, STAG3L3, STAG3L4, STAG3L5P, STAM, STAM-DT, STAM2, STAMBP, STAMBPL1, STAP2, STAR,
STARD10, STARD13, STARD13-AS, STARD3, STARD3NL, STARD4, STARD4-AS1, STARD5, STARD7, STARD8, STARD9, STAT1, STAT2, STAT3, STAT4-AS1, STAT5A, STAT6, STAU1, STAU2, STC2, STEAP1, STEAP1B-AS1, STEAP2, STEAP2-AS1, STEAP3,
STEAP3-AS1, STH, STIL, STIM1, STIM1-AS1, STIM2, STIM2-AS1, STIMATE, STIMATE-MUSTN1, STING1, STIP1, STK10, STK11, STK11IP, STK16, STK17A, STK17B, STK25, STK26, STK3, STK32B, STK32C, STK33, STK35, STK36,
STK38, STK38L, STK4, STK4-DT, STK40, STKLD1, STMN1, STMN3, STMN4, STMP1, STN1, STOM, STOML1, STOML2, STOML3, STON2, STOX2, STPG1, STPG2, STPG4, STRA6, STRADA, STRADB, STRAP, STRBP,
STRIP1, STRIP2, STRN, STRN3, STRN4, STT3A, STT3A-AS1, STT3B, STUB1, STUB1-DT, STUM, STX12, STX16, STX16-NPEPL1, STX18, STX18-AS1, STX1A, STX1B, STX3, STX4, STX5, STX5-DT, STX6, STX7, STX8,
STXBP1, STXBP2, STXBP3, STXBP4, STXBP5, STXBP5-AS1, STXBP5L, STYK1, STYX, STYXL1, SUB1, SUCLA2, SUCLG1, SUCLG2, SUCLG2-DT, SUCO, SUDS3, SUFU, SUGCT, SUGP1, SUGP2, SUGT1, SUGT1-DT, SUGT1P3, SUGT1P4-STRA6LP,
SUGT1P4-STRA6LP-CCDC180, SULF2, SULT1A1, SULT1A2, SULT1C2, SULT2B1, SULT4A1, SULT6B1, SUMO2, SUMO3, SUN1, SUN2, SUOX, SUPT16H, SUPT20H, SUPT3H, SUPT4H1, SUPT5H, SUPT6H, SUPT7L, SUPV3L1, SURF1, SURF2, SURF4, SURF6,
SUSD1, SUSD3, SUSD4, SUSD6, SUV39H1, SUV39H2, SUZ12, SVBP, SVIL, SVIL-AS1, SVIP, SVOP, SVOPL, SWI5, SWSAP1, SWT1, SYAP1, SYBU, SYCE2, SYCE3, SYCN, SYCP1, SYCP2, SYCP2L, SYCP3,
SYDE1, SYDE2, SYF2, SYMPK, SYN1, SYN2, SYN3, SYNC, SYNCRIP, SYNDIG1L, SYNE1, SYNE2, SYNE3-AS1, SYNGAP1, SYNGR1, SYNGR2, SYNGR3, SYNGR4, SYNJ1, SYNJ2, SYNJ2BP, SYNJ2BP-COX16, SYNM, SYNPO, SYNPO2L,
SYNPR, SYNRG, SYP, SYPL1, SYPL2, SYS1, SYS1-DBNDD2, SYT1, SYT10, SYT11, SYT12, SYT17, SYT3, SYT5, SYT7, SYT8, SYTL1, SYTL2, SYVN1, SZRD1, SZT2, TAB2, TAB3, TACC1, TACC2,
TACC3, TACO1, TADA1, TADA2A, TADA2B, TADA3, TAF1, TAF10, TAF11, TAF13, TAF15, TAF1A, TAF1A-AS1, TAF1B, TAF1D, TAF2, TAF3, TAF4, TAF4B, TAF5L, TAF6, TAF6L, TAF7, TAF8, TAF9,
TAF9BP2, TAFA2, TAFA4, TAFAZZIN, TAGLN, TAGLN2, TAL1, TALDO1, TAMALIN, TANC1, TANGO2, TAOK1, TAOK2, TAOK3, TAP1, TAP2, TAPBPL, TARBP1, TARBP2, TARDBP, TARID, TARS1, TARS2, TAS1R1, TASL,
TASOR, TASOR2, TASP1, TATDN1, TATDN2, TATDN3, TAX1BP1, TAX1BP3, TBC1D1, TBC1D10A, TBC1D10B, TBC1D10C, TBC1D13, TBC1D14, TBC1D15, TBC1D16, TBC1D17, TBC1D19, TBC1D20, TBC1D22A, TBC1D22B, TBC1D23, TBC1D24, TBC1D25, TBC1D28,
TBC1D2B, TBC1D30, TBC1D31, TBC1D5, TBC1D8, TBC1D8-AS1, TBC1D8B, TBC1D9, TBC1D9B, TBCA, TBCB, TBCC, TBCCD1, TBCD, TBCEL, TBCK, TBK1, TBKBP1, TBL1X, TBL1XR1, TBL2, TBL3, TBP, TBPL1, TBR1,
TBX1, TBX10, TBX18, TBX2, TBX20, TBX21, TBX3, TBX3-AS1, TBX6, TBXAS1, TCAF1, TCAIM, TCAM1P, TCAP, TCEA1, TCEA2, TCEAL1, TCEAL9, TCEANC, TCEANC2, TCERG1, TCF12, TCF15, TCF19, TCF25,
TCF3, TCF7, TCFL5, TCHP, TCIRG1, TCN2, TCOF1, TCP1, TCP11L1, TCP11L2, TCTA, TCTN1, TCTN2, TCTN3, TDG, TDH, TDH-AS1, TDP1, TDP2, TDRD3, TDRD7, TDRG1, TDRKH, TDRKH-AS1, TDRP,
TEAD1, TEAD2, TEAD3, TEC, TECPR1, TECPR2, TECR, TEDC1, TEDC2, TEF, TEFM, TEKT1, TEKT3, TEKT4, TELO2, Telomerase-vert, TEN1, TEN1-CDK3, TENM1, TENM3, TENT2, TENT4A, TENT4B, TENT5A, TENT5B,
TENT5C, TENT5C-DT, TEP1, TEPSIN, TERB2, TERC, TERF1, TERF2, TES, TESC, TESK1, TESK2, TESMIN, TET1, TET2, TET3, TEX14, TEX2, TEX26, TEX261, TEX264, TEX38, TEX41, TEX48, TEX9,
TF, TFAP2A, TFAP2C, TFAP4, TFB1M, TFB2M, TFCP2, TFCP2L1, TFDP1, TFDP2, TFE3, TFEB, TFF3, TFG, TFIP11, TFIP11-DT, TFPT, TFR2, TFRC, TG, TGDS, TGFB1, TGFB1I1, TGFB2, TGFB3,
TGFBI, TGFBR1, TGFBR3, TGFBR3L, TGFBRAP1, TGIF1, TGIF2, TGIF2-RAB5IF, TGILR, TGM1, TGM2, TGM5, TGOLN2, TGS1, THADA, THAP1, THAP10, THAP11, THAP12, THAP2, THAP4, THAP5, THAP6, THAP7, THAP7-AS1,
THAP8, THAP9, THAP9-AS1, THBS1, THBS3, THBS3-AS1, THBS4, THBS4-AS1, THEM4, THEM6, THNSL1, THOC1, THOC3, THOC6, THOC7, THOP1, THPO, THRA, THRAP3P1, THRB, THSD4, THTPA, THUMPD1, THUMPD2, THUMPD3,
THUMPD3-AS1, THYN1, TIA1, TIALD, TIAM1, TIAM1-AS1, TIAM2, TICAM1, TICRR, TIE1, TIFA, TIGAR, TIGD1, TIGD3, TIGD4, TIGD5, TIGD6, TIMCC, TIMM17A, TIMM17B, TIMM22, TIMM23, TIMM44, TIMM50, TIMM9,
TIMP1, TIMP2, TIMP3, TINAG, TINAGL1, TINCR, TINF2, TIPARP, TIPE1, TIPE2, TIPIN, TIRAP, TIRAP-AS1, TJAP1, TJP1, TJP2, TJP3, TK1, TK2, TKFC, TKT, TLCD2, TLCD3B, TLCD4, TLCD4-RWDD3,
TLDC2, TLE1, TLE1-DT, TLE2, TLE3, TLE4, TLE5, TLE6, TLK1, TLK2, TLK2P2, TLL2, TLN1, TLNRD1, TLR1, TLR3, TLR5, TLR6, TLR9, TLX1, TLX1NB, TLX2, TLX3, TM2D1, TM2D2,
TM2D3, TM4SF1, TM4SF1-AS1, TM4SF19-AS1, TM4SF5, TM6SF1, TM6SF2, TM7SF2, TM7SF3, TM9SF1, TM9SF3, TM9SF4, TMA16, TMA7, TMBIM1, TMBIM4, TMBIM6, TMC4, TMC6, TMC7, TMC8, TMCC1, TMCC1-DT, TMCC2, TMCC3,
TMCO1, TMCO2, TMCO4, TMED1, TMED10, TMED2, TMED3, TMED4, TMED5, TMED7, TMED7-TICAM2, TMED9, TMEFF1, TMEFF2, TMEM100, TMEM102, TMEM105, TMEM106B, TMEM106C, TMEM107, TMEM108, TMEM11, TMEM11-DT, TMEM114, TMEM115,
TMEM116, TMEM117, TMEM119, TMEM120A, TMEM120B, TMEM121, TMEM123, TMEM123-DT, TMEM125, TMEM126A, TMEM126B, TMEM127, TMEM128, TMEM129, TMEM131L, TMEM132A, TMEM132B, TMEM132D-AS1, TMEM134, TMEM135, TMEM138, TMEM139, TMEM141, TMEM143, TMEM144,
TMEM145, TMEM147, TMEM147-AS1, TMEM14A, TMEM14B, TMEM14B-DT, TMEM14C, TMEM150A, TMEM150B, TMEM150C, TMEM151A, TMEM160, TMEM161A, TMEM161B, TMEM161B-DT, TMEM165, TMEM167A, TMEM167B, TMEM167B-DT, TMEM169, TMEM17, TMEM170A, TMEM170B, TMEM175, TMEM177,
TMEM178A, TMEM179B, TMEM18, TMEM18-DT, TMEM182, TMEM183A, TMEM184B, TMEM184C, TMEM185B, TMEM186, TMEM187, TMEM190, TMEM191A, TMEM191B, TMEM192, TMEM198, TMEM198B, TMEM200A, TMEM200B, TMEM200C, TMEM201, TMEM203, TMEM205, TMEM209, TMEM214,
TMEM216, TMEM217, TMEM218, TMEM219, TMEM220, TMEM220-AS1, TMEM221, TMEM222, TMEM223, TMEM229B, TMEM231, TMEM232, TMEM234, TMEM235, TMEM237, TMEM238, TMEM239, TMEM240, TMEM242, TMEM243, TMEM245, TMEM248, TMEM25, TMEM250, TMEM254,
TMEM255B, TMEM256, TMEM259, TMEM263, TMEM263-DT, TMEM266, TMEM272, TMEM273, TMEM30A-DT, TMEM33, TMEM35B, TMEM37, TMEM38A, TMEM39B, TMEM40, TMEM41A, TMEM41B, TMEM42, TMEM43, TMEM44, TMEM45A, TMEM45B, TMEM47, TMEM50A, TMEM50B,
TMEM51, TMEM51-AS1, TMEM52, TMEM53, TMEM54, TMEM59, TMEM59L, TMEM60, TMEM61, TMEM62, TMEM63A, TMEM63B, TMEM63C, TMEM67, TMEM68, TMEM69, TMEM70, TMEM72, TMEM72-AS1, TMEM79, TMEM80, TMEM82, TMEM86A, TMEM86B, TMEM87A,
TMEM87B, TMEM8B, TMEM9, TMEM91, TMEM94, TMEM97, TMEM98, TMEM9B, TMPO, TMPO-AS1, TMPOP2, TMPPE, TMPRSS13, TMPRSS4, TMPRSS6, TMPRSS9, TMSB10, TMSB15A, TMSB4XP4, TMT1A, TMT1B, TMTC2, TMTC3, TMTC4, TMUB1,
TMUB2, TMX2, TMX2-CTNND1, TNFAIP1, TNFAIP8, TNFRSF10B, TNFRSF10D, TNFRSF11B, TNFRSF12A, TNFRSF14, TNFRSF18, TNFRSF1A, TNFRSF1B, TNFRSF25, TNFRSF6B, TNFRSF8, TNFSF10, TNFSF12, TNFSF12-TNFSF13, TNFSF13, TNFSF13B, TNFSF9, TNIP1, TNIP2, TNK1,
TNK2, TNKS, TNKS2-DT, TNNC1, TNNC2, TNNI3, TNNT1, TNNT2, TNPO1, TNPO2, TNRC18, TNRC6A, TNRC6B, TNRC6C, TNS1, TNS2, TNS2-AS1, TNS3, TNS4, TOB1, TOB1-AS1, TOB2, TOE1, TOGARAM1, TOGARAM2,
TOLLIP, TOLLIP-DT, TOM1, TOM1L2, TOMM20L, TOMM22, TOMM34, TOMM40, TOMM40L, TOMM70, TONSL, TOP1, TOP1MT, TOP2A, TOP2B, TOP3A, TOP3B, TOP6BL, TOPBP1, TOR1A, TOR1AIP1, TOR1AIP2, TOR1B, TOR2A, TOR3A,
TOR4A, TOX2, TOX3, TOX4, TP53, TP53BP1, TP53BP2, TP53I11, TP53I13, TP53INP1, TP53INP2, TP53TG1, TP53TG5, TP73, TPBG, TPCN1, TPCN2, TPD52, TPD52L1, TPD52L2, TPGS1, TPGS2, TPH2, TPK1, TPM1,
TPM2, TPM3, TPM3P9, TPM4, TPMT, TPP1, TPP2, TPPP3, TPRA1, TPRG1L, TPRKB, TPRN, TPRX1, TPRX2, TPST1, TPST2, TPT1, TPTE2-AS1, TPTEP1, TPX2, TRA2A, TRA2B, TRABD, TRABD-AS1, TRABD2B,
TRADD, TRAF1, TRAF2, TRAF3IP2, TRAF3IP2-AS1, TRAF4, TRAF5, TRAF6, TRAF7, TRAFD1, TRAIP, TRAJ37, TRAJ5, TRAJ56, TRAK1, TRAK2, TRAM1, TRAM1L1, TRAM2, TRAM2-AS1, TRANK1, TRAP1, TRAPPC1, TRAPPC10, TRAPPC11,
TRAPPC12, TRAPPC13, TRAPPC14, TRAPPC2, TRAPPC2B, TRAPPC2L, TRAPPC3, TRAPPC5, TRAPPC6A, TRAPPC6B, TRAPPC8, TRAPPC9, TRAV10, TRAV13-1, TRAV4, TRAV40, TRAV41, TRBV21-1, TRBV21OR9-2, TRCR1, TRDMT1, TRERF1, TREX1, TREX2, TRGJ1,
TRGV1, TRGV2, TRGV4, TRIAP1, TRIB1, TRIB2, TRIB3, TRIM11, TRIM13, TRIM16, TRIM16L, TRIM17, TRIM2, TRIM21, TRIM23, TRIM24, TRIM25, TRIM26, TRIM27, TRIM28, TRIM29, TRIM3, TRIM31-AS1, TRIM32, TRIM33,
TRIM35, TRIM36, TRIM37, TRIM38, TRIM39, TRIM4, TRIM40, TRIM41, TRIM44, TRIM45, TRIM46, TRIM47, TRIM5, TRIM50, TRIM52, TRIM54, TRIM56, TRIM58, TRIM59, TRIM59-IFT80, TRIM62, TRIM65, TRIM67, TRIM68, TRIM69,
TRIM71, TRIM8, TRIM9, TRIML2, TRIO, TRIOBP, TRIP10, TRIP11, TRIP12, TRIP13, TRIP4, TRIQK, TRIR, TRIT1, TRMT1, TRMT10A, TRMT10B, TRMT10C, TRMT112, TRMT13, TRMT1L, TRMT2A, TRMT2B, TRMT44, TRMT6,
TRMT61A, TRMT61B, TRMU, TRNAU1AP, TRNP1, TRNT1, TROAP, TRPC1, TRPC3, TRPC4AP, TRPC6P10, TRPM3, TRPM4, TRPM6, TRPM7, TRPT1, TRPV1, TRPV2, TRPV3, TRPV4, TRRAP, TRUB2, TSACC, TSC1, TSC2,
TSC22D1, TSC22D1-AS1, TSC22D2, TSC22D4, TSEN15, TSEN2, TSEN34, TSEN54, TSFM, TSGA10, TSHR, TSHZ1, TSHZ2, TSHZ3, TSKS, TSKU, TSKU-AS1, TSLIG1, TSLIG3B, TSLIG3C, TSN, TSNARE1, TSNAXIP1, TSPAN1, TSPAN10,
TSPAN12, TSPAN14, TSPAN15, TSPAN16, TSPAN18, TSPAN19, TSPAN3, TSPAN31, TSPAN33, TSPAN4, TSPAN5, TSPAN7, TSPAN9, TSPEAR, TSPEAR-AS1, TSPO, TSPOAP1, TSPOAP1-AS1, TSPYL1, TSPYL2, TSPYL4, TSPYL6, TSR1, TSR2, TSR3,
TSSC2, TSSC4, TSSK3, TST, TSTD2, TSTD3, TTBK2, TTC1, TTC12, TTC12-DT, TTC13, TTC14, TTC14-DT, TTC16, TTC19, TTC21B, TTC23, TTC23L, TTC27, TTC28, TTC28-AS1, TTC29, TTC3, TTC32, TTC33,
TTC34, TTC36-AS1, TTC38, TTC39A, TTC4, TTC41P, TTC6, TTC7A, TTC8, TTC9B, TTC9C, TTF1, TTF2, TTI1, TTI2, TTK, TTL, TTLL1, TTLL10, TTLL11, TTLL12, TTLL13, TTLL3, TTLL4, TTLL5,
TTLL6, TTLL7, TTLL8, TTLL9, TTPAL, TTYH1, TTYH2, TTYH3, TUB, TUBA1A, TUBA1B, TUBA1C, TUBA3D, TUBA3E, TUBA3FP, TUBA4A, TUBA8, TUBAL3, TUBAP7, TUBB, TUBB2A, TUBB2B, TUBB3, TUBB4A, TUBB4B,
TUBB6, TUBB8, TUBB8P1, TUBE1, TUBG1, TUBG2, TUBGCP2, TUBGCP3, TUBGCP4, TUBGCP5, TUBGCP6, TUFM, TUFT1, TULP1, TULP3, TULP4, TUSC1, TUSC2, TUSC3, TUT1, TUT4, TUT7, TVP23B, TVP23C, TVP23C-CDRT4,
TWF1, TWF2, TWF2-DT, TWSG1, TWSG1-DT, TXLNA, TXLNG, TXN, TXN2, TXNDC11, TXNDC12, TXNDC15, TXNDC16, TXNDC17, TXNDC5, TXNDC9, TXNIP, TXNL1, TXNL4A, TXNL4B, TXNRD1, TXNRD2, TXNRD3, TYK2, TYMP,
TYMS, TYRO3, TYROBP, TYSND1, TYW1, TYW1B, TYW3, TYW5, TZMP1, U2AF1L4, U2SURP, U2SURP-AS1, U3, U62317.1, U8, U91324.1, UACA, UAP1, UBA1, UBA2, UBA3, UBA5, UBA52, UBA7, UBAC1,
UBAC2-AS1, UBALD1, UBALD2, UBAP1, UBAP1L, UBAP2, UBAP2L, UBASH3B, UBB, UBC, UBD, UBE2B, UBE2C, UBE2D1, UBE2D2, UBE2D3, UBE2D4, UBE2E1, UBE2E2, UBE2E2-DT, UBE2E3, UBE2F, UBE2F-SCLY, UBE2G1, UBE2G2,
UBE2H, UBE2I, UBE2J1, UBE2J2, UBE2K, UBE2L3, UBE2L6, UBE2M, UBE2N, UBE2O, UBE2Q1, UBE2Q2, UBE2Q2P13, UBE2Q2P6, UBE2Q2P7, UBE2S, UBE2T, UBE2V1, UBE2V1P4, UBE2V2, UBE2W, UBE2Z, UBE3A, UBE3B, UBE3C,
UBE3D, UBE4A, UBE4B, UBFD1, UBIAD1, UBL5, UBL7, UBL7-DT, UBLCP1, UBN1, UBOX5, UBP1, UBQLN1, UBQLN1-AS1, UBQLN4, UBR1, UBR2, UBR3, UBR4, UBR5, UBR7, UBTD1, UBTD2, UBTF, UBXN1,
UBXN10, UBXN11, UBXN2A, UBXN2B, UBXN4, UBXN6, UBXN7, UCK1, UCK2, UCKL1, UCN2, UCP2, UEVLD, UFD1, UFD1-AS1, UFM1, UFSP1, UFSP2, UGCG, UGDH, UGDH-AS1, UGGT1, UGGT2, UGP2, UGT1A4,
UGT2A3, UGT2A3P7, UGT2B4, UGT2B7, UGT8, UHMK1, UHRF1, UHRF2, UICLM, UIMC1, ULBP1, ULBP2, ULBP3, ULK1, ULK3, ULK4, UMAD1, UMOD, UNC119, UNC119B, UNC13A, UNC13B, UNC13D, UNC45A, UNC50,
UNC5B, UNC79, UNC93B1, UNG, UNK, UNKL, UNKL-AS1, UPF1, UPF2, UPF3A, UPF3B, UPP2, UPRT, UQCC1, UQCC3, UQCC5, UQCC6, UQCR10, UQCR11, UQCRB, UQCRB-AS1, UQCRC2, UQCRH, UQCRHP1, UQCRQ,
URAHP, URB2, URGCP, URI1, UROC1, UROD, UROS, USB1, USF1, USF3, USH1C, USH1G, USHBP1, USO1, USP1, USP10, USP12, USP13, USP14, USP18, USP2, USP2-AS1, USP20, USP22, USP24,
USP25, USP28, USP3, USP30, USP31, USP32, USP33, USP34, USP34-DT, USP35, USP36, USP38, USP39, USP4, USP42, USP43, USP44, USP45, USP46, USP46-DT, USP47, USP48, USP49, USP5, USP53,
USP54, USP6NL, USP7, USP8, USP9X, USPL1, UST, UTP11, UTP14C, UTP18, UTP20, UTP23, UTP25, UTP3, UTP4, UTP6, UTRN, UTS2B, UTS2R, UVRAG, UVSSA, UXT, UXT-AS1, VAC14, VAMP1,
VAMP4, VAMP7, VAMP8, VANGL1, VANGL2, VAPA, VAPB, VARS1, VARS2, VASH2, VASN, VASP, VAT1, VAT1L, Vault-3, VAV1, VAV2, VAV3, VAX2, VBP1, VCAN-AS1, VCF1, VCF2, VCL, VCP,
VCPKMT, VDAC2, VDAC3, VDR, VEGFA, VEGFB, VESTAR, VEZF1, VEZT, VGF, VGLL4, VHL, VHRT, VIL1, VILL, VIM, VIM-AS1, VIPAS39, VIPR1, VIRMA, VIRMA-DT, VKORC1, VKORC1L1, VLDLR, VLDLR-AS1,
VMA12, VMA22, VMAC, VMP1, VN1R105P, VNN3P, VOPP1, VPS11, VPS13A, VPS13C, VPS13D, VPS18, VPS26A, VPS26B, VPS26C, VPS28, VPS29, VPS33A, VPS33B, VPS33B-DT, VPS35, VPS35L, VPS36, VPS37A, VPS37B,
VPS37C, VPS37D, VPS39, VPS45, VPS4A, VPS4B, VPS50, VPS51, VPS52, VPS53, VPS54, VPS72, VPS9D1, VRK1, VRK2, VRK3, VSIG10, VSIG10L, VSIR, VSNL1, VSTM2A, VSTM2L, VSTM4, VTA1, VTI1A,
VTI1B, VTN, VTRNA1-1, VTRNA1-2, VTRNA2-1, VWA1, VWA3A, VWA3B, VWA5B2, VWA7, VWA8, VWA8-AS1, VWCE, VXN, WAC, WAPL, WAPL-DT, WARS1, WARS2, WARS2-AS1, WAS, WASF1, WASF2, WASF3, WASH3P,
WASHC2A, WASHC2C, WASHC2FP, WASHC3, WASHC4, WASHC5, WASL, WASL-DT, WBP1, WBP11, WBP2, WDCP, WDFY1, WDFY2, WDFY4, WDHD1, WDPCP, WDR11, WDR11-DT, WDR12, WDR17, WDR18, WDR19, WDR20, WDR24,
WDR25, WDR26, WDR27, WDR3, WDR31, WDR33, WDR35, WDR35-DT, WDR36, WDR37, WDR38, WDR41, WDR43, WDR44, WDR45, WDR45B, WDR46, WDR47, WDR5, WDR53, WDR54, WDR55, WDR59, WDR5B, WDR5B-DT,
WDR6, WDR62, WDR70, WDR73, WDR74, WDR75, WDR76, WDR77, WDR81, WDR82, WDR83, WDR83OS, WDR89, WDR90, WDR91, WDR93, WDSUB1, WDTC1, WEE1, WEE2, WEE2-AS1, WFDC21P, WFDC3, WFIKKN2, WFS1,
WHAMM, WHR1, WHRN, WIPF2, WIPF3, WIPI1, WIPI2, WIZ, WNK1, WNK2, WNK3, WNK4, WNT1, WNT10A, WNT11, WNT16, WNT2B, WNT3, WNT3A, WNT4, WNT5A, WNT5B, WNT7A, WNT9B, WRAP53,
WRAP73, WRN, WRNIP1, WSB1, WSCD1, WSCD2, WT1, WT1-AS, WTAP, WTAPP1, WWC1, WWC2, WWC2-AS2, WWC3, WWOX, WWP1, WWP2, WWTR1-AS1, XAB2, XBP1, XIAP, XIST, XKR4-AS1, XKR6, XKR9,
XNDC1N, XPA, XPC, XPNPEP1, XPNPEP3, XPO1, XPO4, XPO5, XPO6, XPO7, XPOT, XPOTP1, XPR1, XRCC1, XRCC2, XRCC3, XRCC4, XRCC5, XRCC6, XRN1, XRRA1, XTBD1, XXYLT1, XXYLT1-AS2, XYLB,
XYLT1, XYLT2, YAE1, YAE1-DT, YAF2, YAP1, YARS1, YARS2, YBEY, YBX1, YBX2, YBX3, YDJC, YEATS2, YES1, YIF1A, YIF1B, YIPF1, YIPF3, YIPF4, YIPF5, YIPF7, YJU2, YJU2B, YKT6,
YOD1, YPEL1, YPEL2, YPEL3, YPEL3-DT, YPEL5, YRDC, YTHDF1, YTHDF2, YTHDF3, YWHAB, YWHAE, YWHAG, YWHAH, YWHAH-AS1, YWHAQ, YWHAZ, YY1, YY1AP1, Y_RNA, Z83851.2, Z85994.1, Z93241.1, Z93930.2, Z93930.3,
Z94721.1, Z95114.1, Z95114.2, Z97653.1, Z98200.1, Z98259.1, Z98752.1, Z98752.4, Z99572.1, Z99755.2, Z99916.1, Z99943.1, ZACN, ZBBX, ZBED1, ZBED11, ZBED4, ZBED5, ZBED5-AS1, ZBED8L, ZBTB1, ZBTB10, ZBTB11, ZBTB11-AS1, ZBTB12,
ZBTB14, ZBTB17, ZBTB18, ZBTB20, ZBTB20-AS1, ZBTB21, ZBTB22, ZBTB24, ZBTB25, ZBTB26, ZBTB3, ZBTB32, ZBTB34, ZBTB35, ZBTB37, ZBTB38, ZBTB4, ZBTB40, ZBTB41, ZBTB42, ZBTB43, ZBTB44, ZBTB44-DT, ZBTB45, ZBTB47,
ZBTB48, ZBTB49, ZBTB5, ZBTB6, ZBTB7A, ZBTB7B, ZBTB7C, ZBTB8A, ZBTB8B, ZBTB9, ZC2HC1A, ZC2HC1C, ZC3H12A, ZC3H12C, ZC3H12D, ZC3H13, ZC3H14, ZC3H15, ZC3H18, ZC3H3, ZC3H4, ZC3H6, ZC3H7A, ZC3H7B, ZC3H8,
ZC3HAV1, ZC4H2, ZCCHC10, ZCCHC12, ZCCHC17, ZCCHC18, ZCCHC2, ZCCHC24, ZCCHC3, ZCCHC4, ZCCHC7, ZCCHC8, ZCCHC9, ZCRB1, ZCWPW2, ZDHHC1, ZDHHC11, ZDHHC12, ZDHHC13, ZDHHC14, ZDHHC16, ZDHHC17, ZDHHC18, ZDHHC2, ZDHHC20,
ZDHHC21, ZDHHC23, ZDHHC24, ZDHHC3, ZDHHC4, ZDHHC5, ZDHHC6, ZDHHC7, ZDHHC8, ZDHHC8BP, ZDHHC9, ZEB1, ZEB1-AS1, ZEB2, ZEB2-AS1, ZER1, ZFAND1, ZFAND2A, ZFAND2A-DT, ZFAND2B, ZFAND3, ZFAND3-DT, ZFAND4, ZFAND5, ZFAND6,
ZFAS1, ZFAT, ZFC3H1, ZFHX2, ZFHX3-AS1, ZFP1, ZFP2, ZFP30, ZFP36L1, ZFP36L2, ZFP37, ZFP41, ZFP57, ZFP62, ZFP64, ZFP69, ZFP69B, ZFP90, ZFP91, ZFPL1, ZFPM1, ZFPM2, ZFR, ZFR2, ZFTA,
ZFTRAF1, ZFX, ZFX-AS1, ZFY, ZFYVE1, ZFYVE16, ZFYVE19, ZFYVE21, ZFYVE26, ZFYVE28, ZFYVE9, ZGLP1, ZGPAT, ZGRF1, ZHX1, ZHX1-C8orf76, ZHX2, ZHX3, ZIC1, ZIC2, ZIC3, ZIC5, ZIK1, ZIM2, ZKSCAN2,
ZKSCAN2-DT, ZKSCAN4, ZKSCAN5, ZKSCAN8, ZKSCAN8P2, ZMAT1, ZMAT2, ZMAT3, ZMAT5, ZMIZ1, ZMIZ1-AS1, ZMIZ2, ZMPSTE24, ZMYM2, ZMYM3, ZMYM4, ZMYM5, ZMYM6, ZMYND11, ZMYND12, ZMYND19, ZMYND8, ZNF10, ZNF100, ZNF101,
ZNF106, ZNF107, ZNF114, ZNF12, ZNF121, ZNF133, ZNF136, ZNF138, ZNF14, ZNF142, ZNF143, ZNF143-AS1, ZNF148, ZNF16, ZNF165, ZNF17, ZNF174, ZNF175, ZNF18, ZNF180, ZNF181, ZNF182, ZNF184, ZNF185, ZNF189,
ZNF19, ZNF195, ZNF20, ZNF200, ZNF205, ZNF207, ZNF211, ZNF212, ZNF213, ZNF213-AS1, ZNF214, ZNF217, ZNF219, ZNF22-AS1, ZNF221, ZNF223, ZNF224, ZNF225, ZNF225-AS1, ZNF226, ZNF227, ZNF234, ZNF235, ZNF236, ZNF236-DT,
ZNF24, ZNF248, ZNF25, ZNF25-DT, ZNF250, ZNF251, ZNF252P, ZNF252P-AS1, ZNF253, ZNF254, ZNF256, ZNF263, ZNF267, ZNF271P, ZNF273, ZNF274, ZNF276, ZNF277, ZNF28, ZNF280A, ZNF280B, ZNF280D, ZNF282, ZNF285, ZNF286A,
ZNF286B, ZNF287, ZNF292, ZNF296, ZNF3, ZNF300, ZNF304, ZNF317, ZNF318, ZNF319, ZNF32, ZNF321P, ZNF322, ZNF324, ZNF324B, ZNF326, ZNF329, ZNF331, ZNF333, ZNF334, ZNF335, ZNF337-AS1, ZNF34, ZNF341, ZNF341-AS1,
ZNF343, ZNF345, ZNF346, ZNF347, ZNF350, ZNF354A, ZNF354B, ZNF362, ZNF367, ZNF382, ZNF383, ZNF384, ZNF385A, ZNF385C, ZNF391, ZNF394, ZNF395, ZNF396, ZNF397, ZNF398, ZNF408, ZNF410, ZNF414, ZNF416, ZNF417,
ZNF419, ZNF420, ZNF423, ZNF425, ZNF426, ZNF428, ZNF429, ZNF43, ZNF430, ZNF431, ZNF432, ZNF433, ZNF433-AS1, ZNF436, ZNF436-AS1, ZNF44, ZNF440, ZNF441, ZNF442, ZNF443, ZNF444, ZNF445, ZNF446, ZNF449, ZNF451,
ZNF460, ZNF460-AS1, ZNF473, ZNF473-AS1, ZNF48, ZNF484, ZNF486, ZNF487, ZNF488, ZNF490, ZNF491, ZNF492, ZNF493, ZNF496, ZNF497, ZNF500, ZNF501, ZNF503, ZNF503-AS1, ZNF503-AS2, ZNF506, ZNF507, ZNF510, ZNF511, ZNF511-PRAP1,
ZNF512, ZNF512B, ZNF513, ZNF514, ZNF516, ZNF516-AS1, ZNF516-DT, ZNF517, ZNF518A, ZNF519, ZNF521, ZNF524, ZNF526, ZNF527, ZNF528, ZNF528-AS1, ZNF536, ZNF543, ZNF546, ZNF547, ZNF548, ZNF549, ZNF551, ZNF552, ZNF554,
ZNF555, ZNF556, ZNF557, ZNF558, ZNF559, ZNF559-ZNF177, ZNF561, ZNF562, ZNF563, ZNF564, ZNF566, ZNF566-AS1, ZNF569, ZNF56P, ZNF57, ZNF570, ZNF574, ZNF576, ZNF579, ZNF580, ZNF581, ZNF582, ZNF582-DT, ZNF584, ZNF585A,
ZNF586, ZNF587, ZNF587B, ZNF589, ZNF593, ZNF594, ZNF594-DT, ZNF596, ZNF597, ZNF598, ZNF599, ZNF605, ZNF606, ZNF608, ZNF609, ZNF611, ZNF613, ZNF614, ZNF615, ZNF616, ZNF618, ZNF619, ZNF620, ZNF621, ZNF623,
ZNF624, ZNF626, ZNF627, ZNF628, ZNF629, ZNF630, ZNF638, ZNF639, ZNF641, ZNF644, ZNF646, ZNF649, ZNF652, ZNF652-AS1, ZNF653, ZNF654, ZNF655, ZNF658, ZNF66, ZNF664, ZNF668, ZNF669, ZNF670, ZNF670-ZNF695, ZNF671,
ZNF672, ZNF675, ZNF677, ZNF678, ZNF680, ZNF681, ZNF682, ZNF683, ZNF687, ZNF687-AS1, ZNF688, ZNF689, ZNF691, ZNF691-DT, ZNF692, ZNF692-DT, ZNF695, ZNF696, ZNF697, ZNF7, ZNF700, ZNF701, ZNF703, ZNF704, ZNF706,
ZNF708, ZNF709, ZNF71, ZNF710, ZNF713, ZNF714, ZNF717, ZNF718, ZNF721, ZNF724, ZNF726, ZNF736, ZNF737, ZNF738, ZNF740, ZNF746, ZNF747, ZNF747-DT, ZNF749, ZNF75D, ZNF76, ZNF761, ZNF763, ZNF764, ZNF766,
ZNF767P, ZNF768, ZNF77, ZNF770, ZNF771, ZNF772, ZNF773, ZNF774, ZNF775, ZNF775-AS1, ZNF776, ZNF777, ZNF778, ZNF778-DT, ZNF780A, ZNF782, ZNF783, ZNF784, ZNF785, ZNF786, ZNF787, ZNF789, ZNF79, ZNF790, ZNF790-AS1,
ZNF791, ZNF792, ZNF799, ZNF8, ZNF8-DT, ZNF8-ERVK3-1, ZNF805, ZNF808, ZNF81, ZNF816, ZNF816-ZNF321P, ZNF821, ZNF823, ZNF830, ZNF833P, ZNF837, ZNF839, ZNF84, ZNF84-DT, ZNF841, ZNF85, ZNF850, ZNF850-DT, ZNF860, ZNF862,
ZNF865, ZNF875, ZNF876P, ZNF878, ZNF890P, ZNF891, ZNF892, ZNF90, ZNF91, ZNF92, ZNF93, ZNFX1, ZNG1A, ZNHIT1, ZNHIT3, ZNRD2, ZNRF1, ZNRF2, ZNRF3-AS1, ZNRF4, ZP3, ZP4, ZPR1, ZRANB2, ZRANB2-DT,
ZRANB3, ZSCAN10, ZSCAN16-AS1, ZSCAN18, ZSCAN2, ZSCAN20, ZSCAN23, ZSCAN25, ZSCAN26, ZSCAN29, ZSCAN30, ZSCAN31, ZSCAN32, ZSCAN5A, ZSCAN5A-AS1, ZSCAN9, ZSWIM1, ZSWIM3, ZSWIM4, ZSWIM5, ZSWIM6, ZSWIM7, ZSWIM8, ZSWIM9, ZUP1,
ZW10, ZWILCH, ZWINT, ZXDC, ZYG11A, ZYG11B, ZZEF1, ZZZ3
